# KMT5A

Organism: Homo sapiens
Source: miEAA, miRTarBase mature

microRNAs (39):
hsa-miR-1255a hsa-miR-1255b-5p hsa-miR-127-3p hsa-miR-1297 hsa-miR-155-5p hsa-miR-186-5p hsa-miR-1914-3p hsa-miR-193b-3p hsa-miR-194-5p hsa-miR-214-3p hsa-miR-218-5p hsa-miR-26a-5p hsa-miR-26b-5p hsa-miR-3165 hsa-miR-3184-5p hsa-miR-3619-5p hsa-miR-363-5p hsa-miR-3691-5p hsa-miR-375-3p hsa-miR-3978 hsa-miR-423-5p hsa-miR-4261 hsa-miR-4465 hsa-miR-4530 hsa-miR-4716-3p
hsa-miR-4764-5p hsa-miR-502-5p hsa-miR-5194 hsa-miR-6165 hsa-miR-649 hsa-miR-6716-5p hsa-miR-6734-5p hsa-miR-6738-5p hsa-miR-6745 hsa-miR-6794-5p hsa-miR-6813-3p hsa-miR-6835-5p hsa-miR-7-5p hsa-miR-761
